Organism: Candidozyma auris
Source: Gene Ontology annotations
Aspect: molecular function
Evidence codes: IEA electronic annotation

Genes annotated directly: enables, IEA (14):
CJI97_004181, B9J08_002187, B9J08_004118, B9J08_004473, B9J08_004593, CJI97_001595, CJI97_004978, CJI97_003943, CJI97_005028, B9J08_003518, B9J08_000677, B9J08_003871, B9J08_000831, B9J08_004944

Further genes annotated to more specific terms (4):
B9J08_002715, CJI97_000263, CJI97_003591, CJI97_004859

GO term: antiporter activity
Enables the active transport of a solute across a membrane by a mechanism whereby two or more species are transported in opposite directions in a tightly coupled process not directly linked to a form of energy other than chemiosmotic energy. The reaction is: solute A(out) + solute B(in) = solute A(in) + solute B(out).
Identifier: GO:0015297
Synonyms: countertransporter activity; exchange transporter activity; solute:solute antiporter activity
Parent terms: is a secondary active transmembrane transporter activity
Child terms with annotated genes: solute:inorganic anion antiporter activity (1); metal cation:monoatomic cation antiporter activity (3)
